LMAN2L (Homo sapiens): relations recorded in curated interaction databases

LMAN2L interacts with A4GNT (BioGRID) [PMID 33961781]; ABCA2 (IntAct/BioGRID) [PMID 28514442, 33961781]; ACOT13 (BioGRID) [PMID 26344197]; ACP2 (IntAct/BioGRID) [PMID 28514442]; ADAM17 (IntAct/BioGRID) [PMID 28514442, 33961781]; ANKRD46 (BioGRID) [PMID 35271311]; ANO6 (IntAct/BioGRID) [PMID 28514442, 33961781]; ARSK (IntAct/BioGRID) [PMID 28514442, 33961781]; ASGR2 (IntAct/BioGRID) [PMID 26186194, 28514442, 33961781]; ASIC4 (BioGRID) [PMID 33961781]; B4GAT1 (BioGRID) [PMID 33961781]; CACNA2D1 (IntAct/BioGRID) [PMID 28514442, 33961781]; CANX (BioGRID) [PMID 35271311]; CD1E (IntAct/BioGRID) [PMID 28514442, 33961781]; CD63 (BioGRID) [PMID 33961781]; CDHR4 (BioGRID) [PMID 33961781]; CERS6 (BioGRID) [PMID 35271311]; CFTR (IntAct) [PMID 36012204]; CHRNA4 (BioGRID) [PMID 33961781]; CHST8 (BioGRID) [PMID 33961781]; CLEC2D (BioGRID) [PMID 33961781]; CLU (IntAct/BioGRID) [PMID 28514442, 33961781]; CNTNAP1 (IntAct/BioGRID) [PMID 28514442, 33961781]; COLEC12 (IntAct/BioGRID) [PMID 28514442, 33961781]; COPE (BioGRID) [PMID 35271311].
LMAN2L interacts with DUOXA2 (BioGRID) [PMID 33961781]; ECEL1 (BioGRID) [PMID 33961781]; ENPP4 (IntAct/BioGRID) [PMID 28514442]; ENTPD2 (BioGRID) [PMID 33961781]; ESR1 (IntAct/BioGRID) [PMID 31527615]; EZH2 (BioGRID) [PMID 27634302]; GAA (BioGRID) [PMID 33961781]; HLA-C (BioGRID) [PMID 33961781]; HLA-DQA1 (BioGRID) [PMID 33961781]; HM13 (BioGRID) [PMID 33961781]; HNF4A (BIND) [PMID 14988562]; HTT (IntAct) [PMID 32814053]; ICAM2 (BioGRID) [PMID 33961781]; IL27RA (BioGRID) [PMID 33961781]; ITFG1 (BioGRID) [PMID 25437307]; ITGA1 (IntAct/BioGRID) [PMID 28514442, 33961781]; ITGAD (BioGRID) [PMID 33961781]; ITGB7 (BioGRID) [PMID 33961781]; KIAA0319L (IntAct/BioGRID) [PMID 28514442, 33961781]; KLRB1 (BioGRID) [PMID 33961781]; LDLRAD1 (BioGRID) [PMID 33961781]; LINGO1 (IntAct/BioGRID) [PMID 28514442, 33961781]; LINGO2 (IntAct/BioGRID) [PMID 28514442, 33961781]; LNPEP (IntAct/BioGRID) [PMID 28514442, 33961781]; LSMEM2 (BioGRID) [PMID 33961781].
LMAN2L interacts with MAL (IntAct/BioGRID) [PMID 32296183]; MFAP3 (IntAct/BioGRID) [PMID 28514442, 33961781]; MRC2 (IntAct/BioGRID) [PMID 28514442]; NAAA (BioGRID) [PMID 33961781]; NPC1 (BioGRID) [PMID 33144569]; PCDH10 (BioGRID) [PMID 33961781]; PCDHB3 (BioGRID) [PMID 33961781]; PLVAP (IntAct/BioGRID) [PMID 26186194, 28514442, 33961781]; POMK (IntAct/BioGRID) [PMID 32707033]; PTGS2 (IntAct/BioGRID) [PMID 28514442, 33961781]; RAMP3 (BioGRID) [PMID 33961781]; RER1 (BioGRID) [PMID 35271311]; RNF128 (BioGRID) [PMID 32614325]; RNF149 (IntAct/BioGRID) [PMID 28514442, 33961781]; RNF4 (BioGRID) [PMID 29180619]; SPPL2B (BioGRID) [PMID 33961781]; SUSD1 (IntAct/BioGRID) [PMID 28514442, 33961781]; SUZ12 (BioGRID) [PMID 27634302]; TENM3 (IntAct/BioGRID) [PMID 28514442, 33961781]; TGOLN2 (BioGRID) [PMID 35696571]; TMED10 (BioGRID) [PMID 35271311]; TMED2 (BioGRID) [PMID 35271311]; TMEM106A (BioGRID) [PMID 33961781]; TMEM106B (BioGRID) [PMID 33545068, 33961781]; TMEM131 (BioGRID) [PMID 33961781].
LMAN2L interacts with TMEM170A (BioGRID) [PMID 33961781]; TMEM245 (IntAct/BioGRID) [PMID 28514442, 33961781]; TMPRSS11B (BioGRID) [PMID 33961781]; TMPRSS5 (BioGRID) [PMID 33961781]; TNFSF8 (BioGRID) [PMID 33961781]; TOP3B (BioGRID) [PMID 35748872]; TOR1B (IntAct/BioGRID) [PMID 28514442, 33961781]; TRDN (IntAct/BioGRID) [PMID 28514442, 33961781]; TRIM67 (BioGRID) [PMID 36215168]; TSHR (BioGRID) [PMID 33961781]; TSPAN3 (IntAct/BioGRID) [PMID 28514442, 33961781]; TSPAN8 (BioGRID) [PMID 33961781]; TTC17 (IntAct/BioGRID) [PMID 28514442]; TXNDC15 (IntAct/BioGRID) [PMID 28514442]; UGT1A7 (BioGRID) [PMID 33961781]; UGT8 (IntAct/BioGRID) [PMID 28514442]; UPK2 (BioGRID) [PMID 33961781]; YIPF5 (BioGRID) [PMID 35271311]; ZACN (BioGRID) [PMID 33961781]; ZDHHC12 (BioGRID) [PMID 33961781]; ZDHHC17 (IntAct/BioGRID) [PMID 24705354].